# Negative Regulation of Cytokine-Mediated Signaling Pathway (GO:0001960)

Organism: Homo sapiens
Source: Enrichr library GO Biological Process 2026
Set type: genes annotated to a Gene Ontology biological process
Resource: http://www.geneontology.org/

Genes (78):
F2RL1, GPS2, IL11, SAMHD1, DICER1, SLIT3, YTHDF3, ARG1, STAP1, PELI3, NLRC5, SORL1, IL1B, TAX1BP1, CACTIN, NR1H2, STAT2, ADIPOQ, OAS3, CYLD, ROBO1, APOA1, CNOT7, YTHDF2, PYDC2,
CARD16, PTPRC, RNF113A, PARP14, OAS1, BIRC7, SH2B3, ZNF675, IL6ST, NLRP2B, NAIP, OTUD4, XIAP, IL36RN, USP25, IL1RN, RFFL, GIGYF2, CARD8, IL11RA, PYDC1, GSTP1, PTPN2, IL1R1, PALM3,
GAS6, TRAIP, TTLL12, MUL1, DCST1, USP18, PPARG, EIF4E2, IL1A, ANXA4, OTOP1, SLIT2, SIGIRR, ISG15, PADI2, IL6, PPP2CB, ACKR5, IL1RAP, DNAJA3, IRAK3, TREM2, CCDC3, METTL3, NR1H3,
IL1R2, SMIM30, H2BC11
